hemangioblastoma
Danio rerio, Alliance of Genome Resources disease annotations

A benign tumor of the nervous system that may occur sporadically or in association with VON HIPPEL-LINDAU DISEASE. It accounts for approximately 2% of intracranial tumors, arising most frequently in the cerebellar hemispheres and vermis. Histologically, the tumors are composed of multiple capillary and sinusoidal channels lined with endothelial cells and clusters of lipid-laden pseudoxanthoma cells. Usually solitary, these tumors can be multiple and may also occur in the brain stem, spinal cord, retina, and supratentorial compartment. Cerebellar hemangioblastomas usually present in the third decade with INTRACRANIAL HYPERTENSION, and ataxia. (From DeVita et al., Cancer: Principles and Practice of Oncology, 5th ed, pp2071-2)

Identifier: DOID:5241
Synonyms: capillary hemangioblastoma; hemangioblastomas; Multiple Hemangioblastoma; multiple hemangioblastomas
Parent terms: is a hemangioma; is a capillary hemangioma
Child terms with annotated genes: von Hippel-Lindau disease (8)
Evidence codes: IEA electronic annotation

Associated genes (4):
- cxcr4a (C-X-C motif chemokine receptor 4a): marker via orthology, IEA based on CXCR4 (Hsa)
- cxcr4b (C-X-C motif chemokine receptor 4b): marker via orthology, IEA based on CXCR4 (Hsa)
- dll4 (delta like canonical Notch ligand 4): marker via orthology, IEA based on DLL4 (Hsa)
- hey1 (hes related family bHLH transcription factor with YRPW motif 1): marker via orthology, IEA based on HEY1 (Hsa)

Further genes annotated to more specific terms (8):
ccnd1 epas1a epas1b hif1aa hif1ab mmp30 vhl vhll
